STK38L (serine/threonine kinase 38 like)
Homo sapiens, KEA3, GTEx.coexp library

Content: genes co-expressed with the kinase across GTEx samples

Co-expressed genes (300):
ACAN, ACOT9, ACTA2, ACTA2-AS1, ACTB, ACTN1, ACTN4, ADAMTS10, ADAMTSL3, ADARB1, ADRA2C, AEBP1, AEBP2, AKT3, ALDH1B1, AMIGO2, ANO1, ANTXR1, AOC3, AOPEP, ARHGAP1, ARHGAP10, ARHGEF17, ARHGEF39, ARID5A,
ASPN, ATL3, ATP10A, BAG2, BGN, BMPR1A, C11orf96, C1orf54, C1QTNF2, C1QTNF7, CACNA1C, CALD1, CALHM5, CASC18, CAVIN3, CCDC102A, CCDC107, CCDC3, CD151, CDH13, CFAP97, CHSY3, CLIC4, CMKLR1, CNN1,
CNTN4, COL14A1, COL18A1, COL21A1, COL4A2, COL4A2-AS1, COL8A2, CORO1C, CPED1, CPXM2, CRIP1, CRISPLD1, CRTC3, CSPG4, CSRP1, CSRP2, CTPS1, CYB5R3, DACT3, DAPK3, DIAPH2, DIXDC1, DORIP1, DSTN, ECM2,
EFEMP1, ENAH, ENOX2, EOGT, ERG, ESD, ESYT2, EXT1, FBLIM1, FBLN5, FBXL22, FCHSD2, FERMT2, FGF13-AS1, FILIP1L, FLNA, FMOD, FOXC1, FOXC2, FOXL1, FOXP1, FOXS1, FRY, FRZB, FTX,
GDF7, GEM, GGTA1P, GINM1, GLIPR1, GPC4, GPR20, GRK5, HAPLN3, HAUS7, HCCAT5, HDX, HECTD2, HEY2, HMCN1, HRCT1, HSPG2, HTR1B, IGFBP7, IGFBPL1, ILK, INAFM2, INHBA, IRAG1, ITGA1,
ITGA10, ITGA11, ITGA5, ITGA7, ITGA8, ITGB1, ITGB3, ITGB5, JAK2, KANK1, KANK2, KCNA5, KCNK15, KCNMB1, KCTD10, LATS2, LDLRAD2, LINC00310, LINC00670, LINC01278, LINC01449, LINC01592, LINC01611, LINC02398, LINC02544,
LINC02817, LMOD1, LOXL1, LOXL1-AS1, LPP, LRRFIP1, LTBP1, LTBP2, MAFK, MAP7D3, MARVELD1, MBNL1, MBNL1-AS1, MCAM, MEF2A, METTL24, MFAP4, MFGE8, MGP, MIR497HG, MMGT1, MRAP2, MRGPRF-AS1, MSC-AS1, MSRB3,
MXRA7, MYADM, MYH10, MYH9, MYL9, MYO1D, MYOCD, NAV2, NBEAL1, NHS, NIBAN1, NOX4, NTF3, NXPH3, OGN, OMD, OPN1SW, OSR1, OSTM1, PALLD, PAWR, PCDH7, PCDHB10, PCDHB11, PCDHB12,
PCDHB6, PCDHB7, PCDHB8, PCDHB9, PCSK7, PDE3A, PDE5A, PDGFA, PDGFC, PDLIM7, PITPNB, PKD2, PLS3, PMEPA1, POGLUT3, PPP1CB, PPP1R12A, PPP1R12B, PPP1R14A, PRDM11, PRDM16, PRDM6, PRELP, PRKG1, PRSS23,
PRUNE2, PTGIS, PXDC1, RAB23, RAP1A, RASL12, RASSF3, RBPMS, RCAN2, RGS5, RNF180, ROCK1, RRAS, RSU1, RTL3, RTL8B, SACS-AS1, SAMMSON, SBDS, SBDSP1, SCARF2, SELENOM, SERTAD4-AS1, SETBP1, SH3BGRL,
SH3RF3, SLC25A34-AS1, SLC4A7, SLMAP, SMAD7, SMIM10, SMOC2, SNX9, SOD3, SORBS1, SPEG, SPOP, SRF, ST6GAL2, SULF1, SUSD5, SYDE1, TAF5L, TAGLN, TASP1, TBX18, TBXA2R, TCF7L1, TES, TGFB1I1,
TGFBR1, TINAGL1, TLN1, TMEM47, TMSB15B, TNFRSF11B, TNFSF12, TNS1, TPH1, TPM2, TRABD2B, TRAF5, TSPAN2, TWSG1, UGGT2, VCAN, VCL, WDR1, WTIP, WWP2, WWTR1, YAP1, ZFHX3, ZNF362, ZNF385D
